Gene list: paraparesis
Species: Homo sapiens
Database: Harmonizome dataset GeneRIF Biological Term Annotations
Description: Weakness or partial paralysis in the lower limbs. (Human Phenotype Ontology, HP_0002385)
Set type: biological term
Association: gene-biological term associations from literature-supported statements describing functions of genes
Measurement: association by literature curation

Genes (35):
PSEN1, KLRK1, SPAST, SLC2A1, TAX1BP1, SPG11, REEP1, AP4M1, IL15, HLA-B, HLA-DRB1, FA2H, DDHD2, SPG7, TECPR2, FOXP3, CD274, ACAN, NFKB1, IFNL3, CYP2U1, VPS37A, TNFRSF4, ABCD1, KIF1C,
TGFB1, HLA-C, NEFH, PDCD1, HSPD1, MTRFR, GBA2, NEFL, VEGFA, KIF1A
